Term: fundus dystrophy
Species: Homo sapiens
Database: DISEASES (Jensen lab), knowledge channel; confidence from 1 to 5
Description: A group of disorders involving predominantly the posterior portion of the ocular fundus, due to degeneration in the sensory layer of the RETINA; RETINAL PIGMENT EPITHELIUM; BRUCH MEMBRANE; CHOROID; or a combination of these tissues.
Identifier: DOID:8501
Synonyms: retinal dystrophies; Retinal Dystrophy
Parent terms: is a eye disease; is a retinal degeneration
Child terms with annotated genes: cone-rod dystrophy (40); Boucher-Neuhauser syndrome (1); retinitis pigmentosa (112); fundus albipunctatus (3); hereditary retinal dystrophy (1)

Genes annotated directly: confidence 5, MedlinePlus (4):
- RLBP1 (retinaldehyde binding protein 1)
- BEST1 (bestrophin 1)
- RPE65 (retinoid isomerohydrolase RPE65)
- RDH5 (retinol dehydrogenase 5)

Further genes annotated to more specific terms (136):
- ABCA4 (ATP binding cassette subfamily A member 4)
- ABHD12 (abhydrolase domain containing 12, lysophospholipase)
- ADAM9 (ADAM metallopeptidase domain 9)
- ADGRV1 (adhesion G protein-coupled receptor V1)
- AGBL5 (AGBL carboxypeptidase 5)
- AHR (aryl hydrocarbon receptor)
- AIPL1 (AIP like 1 HSP90 co-chaperone)
- ALMS1 (ALMS1 centrosome and basal body associated protein)
- ARHGEF18 (Rho/Rac guanine nucleotide exchange factor 18)
- ARHGEF18-2
- ARL6 (ARF like GTPase 6)
- ARSG (arylsulfatase G)
- BBS2 (Bardet-Biedl syndrome 2)
- CA4 (carbonic anhydrase 4)
- CACNA1F (calcium voltage-gated channel subunit alpha1 F)
- CACNA2D4 (calcium voltage-gated channel auxiliary subunit alpha2delta 4)
- CDH23 (cadherin related 23)
- CDHR1 (cadherin related family member 1)
- CEP250 (centrosomal protein 250)
- CEP78 (centrosomal protein 78)
- CERKL (CERK like autophagy regulator)
- CFAP410 (cilia and flagella associated protein 410)
- CFAP418 (cilia and flagella associated protein 418)
- CIB2 (calcium and integrin binding family member 2)
- CLCC1 (chloride channel CLIC like 1)
- CLRN1 (clarin 1)
- CNGA1 (cyclic nucleotide gated channel subunit alpha 1)
- CNGA3 (cyclic nucleotide gated channel subunit alpha 3)
- CNGB1 (cyclic nucleotide gated channel subunit beta 1)
- CNGB3 (cyclic nucleotide gated channel subunit beta 3)
- CNNM4 (cyclin and CBS domain divalent metal cation transport mediator 4)
- CRB1 (crumbs cell polarity complex component 1)
- CRB2 (crumbs cell polarity complex component 2)
- CRX (cone-rod homeobox)
- DHDDS (dehydrodolichyl diphosphate synthase subunit)
- DHX38 (DEAH-box helicase 38)
- DRAM2 (DNA damage regulated autophagy modulator 2)
- ESPN (espin)
- EXOSC2 (exosome component 2)
- EYS (EGF-like photoreceptor maintenance factor)
- FAM161A (FAM161 centrosomal protein A)
- FLVCR1 (FLVCR choline and heme transporter 1)
- FSCN2 (fascin actin-bundling protein 2, retinal)
- GUCA1A (guanylate cyclase activator 1A)
- GUCA1B (guanylate cyclase activator 1B)
- GUCY2D (guanylate cyclase 2D, retinal)
- HARS1 (histidyl-tRNA synthetase 1)
- HGSNAT (heparan-alpha-glucosaminide N-acetyltransferase)
- HK1 (hexokinase 1)
- HKDC1 (hexokinase domain containing 1)
- IDH3A (isocitrate dehydrogenase (NAD(+)) 3 catalytic subunit alpha)
- IDH3B (isocitrate dehydrogenase (NAD(+)) 3 non-catalytic subunit beta)
- IFT140 (intraflagellar transport 140)
- IFT172 (intraflagellar transport 172)
- IMPDH1 (inosine monophosphate dehydrogenase 1)
- IMPG1 (interphotoreceptor matrix proteoglycan 1)
- IMPG2 (interphotoreceptor matrix proteoglycan 2)
- KCNV2 (potassium voltage-gated channel modifier subfamily V member 2)
- KIAA1549 (KIAA1549)
- KIF3B (kinesin family member 3B)
- KLHL7 (kelch like family member 7)
- LRAT (lecithin retinol acyltransferase)
- MAK (male germ cell associated kinase)
- MERTK (MER proto-oncogene, tyrosine kinase)
- MFRP (membrane frizzled-related protein)
- MT-ATP6 (mitochondrially encoded ATP synthase 6)
- MT-TS2 (mitochondrially encoded tRNA serine 2 (AGU/C))
- MYO7A (myosin VIIA)
- NEK2 (NIMA related kinase 2)
- NR2E3 (nuclear receptor subfamily 2 group E member 3)
- NRL (neural retina leucine zipper)
- OFD1 (OFD1 centriole and centriolar satellite protein)
- PCARE (photoreceptor cilium actin regulator)
- PCDH15 (protocadherin related 15)
- PCYT1A (phosphate cytidylyltransferase 1A, choline)
- PDE6A (phosphodiesterase 6A)
- PDE6B (phosphodiesterase 6B)
- PDE6C (phosphodiesterase 6C)
- PDE6G (phosphodiesterase 6G)
- PDZD7 (PDZ domain containing 7)
- PEX7 (peroxisomal biogenesis factor 7)
- PHYH (phytanoyl-CoA 2-hydroxylase)
- PITPNM3 (PITPNM family member 3)
- PNPLA6 (patatin like domain 6, lysophospholipase)
- POC1B (POC1 centriolar protein B)
- POMGNT1 (protein O-linked mannose N-acetylglucosaminyltransferase 1 (beta 1,2-))
- PPP2R3C (protein phosphatase 2 regulatory subunit B''gamma)
- PRCD (photoreceptor disc component)
- PROM1 (prominin 1)
- PRPF3 (pre-mRNA processing factor 3)
- PRPF31 (pre-mRNA processing factor 31)
- PRPF4 (pre-mRNA splicing tri-snRNP complex factor PRPF4)
- PRPF6 (pre-mRNA processing factor 6)
- PRPF8 (pre-mRNA processing factor 8)
- PRPH2 (peripherin 2)
- PRPS1 (phosphoribosyl pyrophosphate synthetase 1)
- RAB28 (RAB28, member RAS oncogene family)
- RAX2 (retina and anterior neural fold homeobox 2)
- RBP3 (retinol binding protein 3)
- RDH12 (retinol dehydrogenase 12)
- REEP6 (receptor accessory protein 6)
- RGR (retinal G protein coupled receptor)
- RHO (rhodopsin)
- RIMS1 (regulating synaptic membrane exocytosis 1)
- ROM1 (retinal outer segment membrane protein 1)
- RP1 (RP1 axonemal microtubule associated)
- RP1L1 (RP1 like 1)
- RP2 (RP2 activator of ARL3 GTPase)
- RP9 (RP9 pre-mRNA splicing factor)
- RPGR (retinitis pigmentosa GTPase regulator)
- RPGRIP1 (RPGR interacting protein 1)
- SAG (S-antigen visual arrestin)
- SAMD11 (sterile alpha motif domain containing 11)
- SCAPER (S-phase cyclin A associated protein in the ER)
- SEMA4A (semaphorin 4A)
- SLC4A4 (solute carrier family 4 member 4)
- SLC7A14 (solute carrier family 7 member 14)
- SNRNP200 (small nuclear ribonucleoprotein U5 subunit 200)
- SPATA7 (spermatogenesis associated 7)
- TLCD3B (TLC domain containing 3B)
- TMEM216 (transmembrane protein 216)
- TMEM67 (transmembrane protein 67)
- TOPORS (TOP1 binding arginine/serine rich protein, E3 ubiquitin ligase)
- TRNT1 (tRNA nucleotidyl transferase 1)
- TTC8 (tetratricopeptide repeat domain 8)
- TTLL5 (tubulin tyrosine ligase like 5)
- TULP1 (TUB like protein 1)
- UNC119 (unc-119 lipid binding chaperone)
- USH1C (USH1 protein network component harmonin)
- USH1G (USH1 protein network component sans)
- USH2A (usherin)
- VWA8 (von Willebrand factor A domain containing 8)
- WDR19 (WD repeat domain 19)
- WHRN (whirlin)
- ZNF408 (zinc finger protein 408)
- ZNF513 (zinc finger protein 513)
